GO term: sphingomyelin metabolic process
Species: Sus scrofa
Database: Gene Ontology annotations
Description: The chemical reactions and pathways involving sphingomyelin, N-acyl-4-sphingenyl-1-O-phosphorylcholine, any of a class of phospholipids in which the amino group of sphingosine is in amide linkage with one of several fatty acids, while the terminal hydroxyl group of sphingosine is esterified to phosphorylcholine.
Identifier: GO:0006684
Synonyms: sphingomyelin metabolism
Parent terms: is a phospholipid metabolic process; is a sphingolipid metabolic process
Child terms with annotated genes: sphingomyelin catabolic process (7); sphingomyelin biosynthetic process (12)
Aspect: biological process
Evidence codes: IBA biological aspect of ancestor; IEA electronic annotation

Genes annotated directly (4):
- SMPD2 (sphingomyelin phosphodiesterase 2): involved in, IBA
- SMPD3 (sphingomyelin phosphodiesterase 3): involved in, IBA
- ENPP7 (ectonucleotide pyrophosphatase/phosphodiesterase 7): involved in, IEA
- SMPD5 (sphingomyelin phosphodiesterase 5): involved in, IBA

Further genes annotated to more specific terms (16):
ABCA8 ASAH1 CERS5 CERT1 DEGS1 GDF1 KDSR OSBP SGMS1 SGMS2 SMPD1 SMPDL3A SMPDL3B SPTLC1 SPTLC2 SPTSSA
